Transcription factor: PPARD (peroxisome proliferator activated receptor delta)
Species: Homo sapiens
Database: ChEA3 tissue library, pancreas
Content: genes co-expressed with the factor in samples of this tissue

Co-expressed genes (300):
IL4R, FUT3, MVP, RIPK3, PNPLA2, OAF, EML3, CTDSP1, STXBP2, RAPGEF3, DNM2, SH2D3A, GRK2, MED15, PLXNA3, STAT6, ABTB1, LRCH4, BCL3, HGS, TRAPPC14, RNPEPL1, ARFGAP1, SERINC2, SH3GL1P3,
ZSWIM4, HDAC7, PACS2, TRIM47, DAB2IP, LIME1, POLM, CEP170B, TRIP10, FHOD1, SLC8B1, CICP14, CNOT12, RHBDF2, ARHGAP27, MLLT6, CRTC2, HDAC10, HECTD3, MAU2, SLC38A5, TMEM198B, PRSS22, FZR1, RNF31,
MYO15B, AGAP9, CLASRP, SYMPK, RP11-274B21.3, TMEM44, MLXIP, ARHGEF1, ZMIZ2, TECPR1, NUMA1, OGFR, TTC7A, CDK18, MARK2, SDCBP2, CROCC, DGKA, EFNA1, SFXN3, RING1, ZGPAT, LMO7, SRC, MGLL,
MED24, FHIP1B, CAPN10, RP11-274B21.4, PSD4, SMPD3, INO80B, CUL9, SOX13, PLEKHM1, TMEM259, UCKL1, ITPR3, RASSF7, SH3BP2, ARAP3, OSBPL5, ANAPC2, NIBAN2, KIAA1217, TBC1D17, SSH3, MT-ND4, PML, C6orf132,
FCHSD1, FUT6, TBC1D10B, CNKSR1, MT-ATP6, ELMO3, FHIP2B, TCIRG1, LZTS2, DOCK6, SYVN1, TEPSIN, TYK2, CLK2, WASH7P, CCDC9, SAP25, PLEKHM1P1, GSDMD, ARRDC1, ZBTB7A, CLCF1, ANKRD13D, GDPD3, CTC-250P20.2,
CAMTA2, SLC12A9, RP11-274B21.2, RECQL5, AP1G2, DGKQ, RTEL1-TNFRSF6B, AL513122.1, ACCS, PRSS8, IKBKB, SIN3B, SHROOM1, NFKB2, GGA1, MAN2C1, MIGA2, PFKL, CBLC, REXO1, RARA, RFNG, ITPKC, TRABD, CSNK1E,
LPCAT4, KMT2B, UBA7, ADAM15, PTK6, MST1R, KCP, ATG4B, DENND4B, MICALL2, UNC13D, TEP1, SLC67A1, PLXNB2, TMPRSS4, SH3GLB2, RBCK1, FAAP100, AGAP3, AC145212.2, NPIPB3, FRS3, RABEP2, CYP4F12, TUBGCP6,
CALCOCO1, TNK2, TAFAZZIN, PIGQ, ATG9A, RHOT2, MROH1, BAIAP2L1, PHYKPL, MYO9B, MYRF, TEAD3, AC093838.4, DMPK, BRAT1, PPIL2, D2HGDH, ANXA11, PABPC1L, PHLDB1, PPP1R12C, PIP5K1C, DMWD, ZNF213, SIRT7,
MNMIP1, ANKRD11, PDLIM7, ITGAX, OSBPL7, AGAP6, DUS1L, SLC44A4, ACIN1, KCNK5, TMC6, TRADD, TRIM56, LIMK2, TRAF1, PRKD2, CARD10, APBB3, EPS8L2, EVI5L, TRPM4, TTLL3, SH2B1, INTS11, ULK3,
ZNF142, ZNF276, MGRN1, SGSM3, SH2D4A, FBXL8, AGER, NDOR1, ABCC10, SNX33, UBALD1, CACNB3, MNT, CDC37, IRF7, SLC39A13, TEKTIP1, PACS1, NOD1, RAB40C, TAF1C, MAP2K7, ATP13A2, SLC11A1, TOM1L2,
ZNF335, GTPBP2, LMF2, WASH2P, TSC2, INTS3, ATP13A1, STX4, SLC45A4, MIB2, WDR90, IL17RC, GPR132, BRF1, XRCC3, NPIPB5, HSH2D, CACNB1, MAP3K11, CHST1, SBNO2, LAD1, AGAP5, PDXK, MAPK8IP3,
PRR12, PLEK2, BCAR1, SLC9A1, POLRMT, CNPPD1, RP13-104F24.3, MMP28, ZDHHC8, HLA-F, XAB2, AGAP4, TNFRSF25, VPS9D1, WDR13, NUMBL, PLEKHA7, CPT1B, EFNB1, PLEKHH3, CEP295NL, RP13-104F24.1, NPEPL1, RP11-274B21.12, SBF1
